Organism: Candida albicans SC5314
Source: Gene Ontology annotations
Aspect: biological process
Evidence codes: IBA biological aspect of ancestor

Genes annotated directly (1):
- RPB7 (DNA-directed RNA polymerase II subunit): involved in, IBA

GO term: positive regulation of translational initiation
Any process that activates or increases the frequency, rate or extent of translational initiation.
Identifier: GO:0045948
Synonyms: up regulation of translational initiation; up-regulation of translational initiation; upregulation of translational initiation
Parent terms: is a regulation of translational initiation; is a positive regulation of translation
Regulates: positively regulates translational initiation
